# FUS

Organism: Homo sapiens
Source: Harmonizome dataset Pathway Commons Protein-Protein Interactions
Set type: interacting protein
Association: protein-protein associations from low-throughput or high-throughput protein-protein interaction data
Measurement: association by data aggregation

FUS RNA binding protein. This gene encodes a multifunctional protein component of the heterogeneous nuclear ribonucleoprotein (hnRNP) complex. The hnRNP complex is involved in pre-mRNA splicing and the export of fully processed mRNA to the cytoplasm. This protein belongs to the FET family of RNA-binding proteins which have been implicated in cellular processes that include regulation of gene expression, maintenance of genomic integrity and mRNA/microRNA processing. Alternative splicing results in multiple transcript variants. Defects in this gene result in amyotrophic lateral sclerosis type 6. [provided by RefSeq, Sep 2009] (NCBI Entrez Gene Database, 2521)

Genes (2339):
LMO7, CAPG, ELP1, DDR1, SRPK2, PRMT5, ENO1, GTF2B, GEMIN6, NUCB1, PSMB5, TNK2, MAGT1, RPL3, NUP188, NEK9, RBM12, RAP1B, RNF130, ITGA4, MRE11, HEATR1, ENY2, PHB2, CPNE1,
SRPRB, ARSB, ZFP91, DDX17, LRWD1, PRKAR1A, DNAJA3, GSDME, MRPS35, RASAL3, YBEY, CDC16, ATXN1L, PRKAB2, RFC2, LIN7C, PES1, RFC4, HSD17B8, SENP3, ALB, PSMD13, PECR, GSTO1, GRSF1,
BLVRB, MRPL11, BAG2, MICU2, RPL36A, ALKBH7, LRBA, SF3B4, INTS12, SSRP1, SDHB, AGO3, RCC2, TF, VRK1, PPP1CC, ZNF510, GUF1, CPNE3, NFATC2IP, KRT76, NUP214, ANXA5, IARS1, LRRK1,
MYL12A, KIFBP, ATG16L1, AURKA, PELO, RPS19, NOP9, GCN1, DOK7, IGF2R, STAT2, TUBA1C, GNB1, HACD3, NSD2, LUC7L2, LGALS3BP, SEC24B, MSN, UBE2NL, DCTN2, CAVIN1, EEF1B2, CLP1, LMNA,
UBA1, SNRNP70, NAPG, KRT13, ULK3, ZC3H14, NEFH, MRPS14, PSMC5, ATP2A2, ROCK2, PRKCZ, CAPNS1, KHDRBS1, H2BC18, TANC2, SRSF5, DNAJC9, AIMP2, PLS3, TMC1, PIK3R1, ALDH9A1, LSM4, BYSL,
BCL7C, SRPRA, ARHGEF2, POP4, SART1, TPX2, RPL29, EIF3M, MRPL12, WRNIP1, H2AC13, ANP32B, NF1, IL7R, SPATA7, RPL5, CENPV, NRG1, DUT, DDX50, ARF3, STIP1, NIPBL, DLAT, KRT14,
RBM45, PDIA3, SMC1A, PRKD1, HSPA7, TBL2, RPS18, SNRNP27, TBL1XR1, ELF2, SEC23A, SLC25A13, EXOC5, CSE1L, PUS7L, SAFB, MPG, RBBP5, SPI1, SMARCAD1, PTRH1, GATAD2B, PPP2R1A, MOGS, RPL12,
AAMP, HNRNPF, TMPO, RALY, IMPDH2, H2BC9, THUMPD1, RBM4, UBA5, TDRD3, RPL7, KRT19, NDUFA9, MED12, POLR1A, EBNA1BP2, SRSF9, H2BC3, GALK1, MIF, PYCR3, KRT16, RPS6KA3, CAND1, EIF4A3,
GYS1, UCHL5, KPNB1, SCAF11, TRA2A, EIF1B, IRGQ, CHEK1, TEX10, SOX15, VPS33A, KHSRP, KIF2C, MBNL1, MARCKSL1, BID, TBC1D2B, HMGB2, FASTKD2, BANF1, FLCN, CDK12, RPS27, PTMS, NSUN5,
LDHA, MTA3, CAMSAP3, RPL7A, ETV6, DDX56, HNRNPH2, AGO1, TAF5L, UBTF, PGD, PGAM2, SSB, LRRC1, RARS2, RPUSD3, KPNA3, SYMPK, POLR2C, DEK, PRPF8, PPP2R1B, MPO, PRRC2C, IDS,
RCOR1, PABPC1, DNAJC10, H2BC26, MRTO4, DCUN1D1, H2BC7, HSD17B4, H3-4, TARS1, ITGAV, NOM1, ALDH3A2, SRP14, NOA1, SNRPD2, CTTN, EXOSC4, HSPH1, WWOX, NPM1, PNKP, RBM7, SNW1, NUP155,
THOC1, CHTF18, MAP7, TUBGCP3, EIF3A, H2AX, HLTF, MCM5, VPS35, RNASE3, MAN1B1, CDC42, UTP14A, FERMT3, ANKRD30B, MRPS2, CNOT1, ABRAXAS2, RRP12, RPS28, HSCB, GLRX3, GGH, ACTR2, ST13,
EPB41, MARCKS, PDF, SERPINB4, SLC25A4, CLTA, TIMM50, CDC23, ACOT9, CPSF4, RPL26, KIDINS220, ACTN4, KCNAB2, KRT4, MAD1L1, COPG1, BLOC1S1, CIRBP, MYL4, S100A7, NUDC, BABAM1, FSCN1, TRMT112,
DLST, MYO1C, GNAS, CDK3, FHOD1, EIF4ENIF1, KRT35, DNAAF4, FGFBP1, LSM14A, PRPF4, EIF5B, MAP1LC3B, COL17A1, UNC80, CORO1B, UNC45A, NOB1, KCNH2, HYOU1, PDHB, SNX3, PSMD3, YBX1, MYL6,
HNRNPH1, EPB41L2, EZR, ZMYM2, SEC22B, RPL13, IQGAP1, CAP1, NOC4L, GTF3C3, PSMA6, UBL5, ABCF1, LRRC59, CHCHD1, TMEM160, ATG4A, NKRF, H2BC13, GABARAP, SDAD1, GEMIN5, PUS1, RBM39, MRPL22,
SURF4, CWC15, KBTBD6, MSI2, EEFSEC, MYL12B, XPO5, SF3B3, ZC3HC1, PRKACA, TSLIG3A, AKAP1, LRRC15, ATRX, AAK1, ADAMTSL4, KRT75, AP3B1, ABCD3, PDIA4, CDK2, RPL32, SMAP2, KPNA4, HSPA4,
RFC1, ANAPC2, GOLGA2, SRRT, PPP2CA, PRKAR1B, SUV39H1, PARP2, AIMP1, NIF3L1, OLA1, TRIM41, RAC2, ATP9A, CPSF6, NASP, CSTF1, NONO, MRPS28, TSLIG3B, EEF1A2, SRSF7, RPL14, RPS9, NFKB2,
ABCE1, PRKN, COPB2, SRSF2, PDE4DIP, CNOT10, CHD4, G3BP1, CBS, GARS1, ARF5, SNX12, EIF2S2, GSE1, GOLGA4, CCT2, ASF1B, EIF3B, CAMKK2, UTP3, NOLC1, INTS6, BUB1, RPL15, OTUB1,
TRIM21, SKAP2, EMG1, HNRNPA2B1, LONP1, ALYREF, C10orf90, MRPS16, PUM2, TRIM25, DNAH2, DOCK2, ACO2, MYL6B, IGHG2, VAMP8, DCXR, PCBD1, XPNPEP3, COMT, PTBP3, SF3A1, LIN28A, COPA, TJP1,
BAG4, RPL34, PUS7, DHX15, MRPS23, USP48, H2AC20, MPP2, FAM91A1, ARHGEF1, DECR1, U2AF1, ARPC3, MRPS11, NBR1, TMED10, EIF4G2, AKAP5, UBAP2L, PKP3, TMOD3, SIK3, RAD21, SSBP1, MSH2,
CRKL, DDX20, LDHB, SRPK1, CALML5, RNPS1, ANP32A, HMGB1, SAMHD1, POLR2A, SEPTIN2, DDX3Y, MRPS31, HIP1, TSLIG3C, MNDA, EP300, HPRT1, SDHA, SQSTM1, SNRPA1, H2AC1, MYO6, ERCC1, PDCD10,
LIN28B, STK3, SAR1A, SRPX, RANGAP1, TFPI, EIPR1, SREK1, POP1, ZCCHC8, KIFC1, IGF2BP2, RBM15, GFM1, PRKCA, MLEC, AP1B1, CMBL, CMAS, POLR3B, BRD7, DRG1, GMPS, FTSJ3, RBBP7,
BTAF1, GAR1, UBE2Q1, DROSHA, MPHOSPH10, ALDH2, NQO1, SLTM, INTS1, NUP153, FLNA, KEAP1, RPL8, ACOT13, ATG7, RPS3A, DOCK7, HSPA9, ISY1, YWHAH, POLR2B, RPL6, HKDC1, GNAI3, LYZ,
API5, H3-3A, NCOA7, PRRC2A, FLG, PYGL, MRPL48, PAFAH1B2, HDAC6, FLOT2, PCBP2, CCDC59, G3BP2, NUDT16, MTREX, P4HB, TUFM, HNRNPU, EEF1A1P5, USP15, HBS1L, PPA1, DIAPH3, NUP37, PIK3CA,
NUSAP1, YAE1, LSG1, HBZ, HSP90AA2P, SF3B2, SMARCAL1, KRT71, RPL31, EIF4A1, MED4, RPN1, HK2, POLR2E, MRPL18, SRSF3, NCOR2, PRPF19, HNRNPK, TRIM45, ZRANB2, AP2A1, IKBKE, RARS1, MRPL43,
PRKAG1, MTAP, ABCF3, RCN2, AFG2B, AKAP7, SNRPB2, GFAP, MAPK14, PSMD11, GDI2, UBC, POLR3E, GSK3A, YTHDF2, FER, RPS15, SLC27A2, RPL27A, RPA2, EDC4, CARD10, UBN1, TOX4, STON2,
TUBA4A, SNRPD3, PSPC1, PSMC4, GTF3C4, KRT33B, PEBP1, TSLIG2, SMARCD1, VPS54, CPT1A, CHMP2A, RPL18A, PRPF6, HNRNPL, ZNF326, MRPL9, NOP53, AURKB, TNK1, MAP4, PAXIP1, HARS1, MAP2K4, NCAPD3,
SMCHD1, LLPH, DNAJA1, C18orf32, CCDC124, NQO2, SNRPE, SMC3, MDH1, YWHAE, CELF2, MYH14, LSM6, NCOA5, TYMS, COPS3, TTLL12, TRAP1, ESYT1, CDSN, PAFAH1B3, ZC3HAV1L, RNF17, MRPS9, SFI1,
ARFIP1, ATP5F1D, MRPS26, RPL36, MAPK8, PRMT1, SIK2, LGALS7B, MAP2K7, EIF5, IDI1, PKM, RBM19, DDB2, SRSF11, EIF4H, PSMD2, NUP93, MAP1LC3A, PSMC1, EXOSC1, VCP, SET, RPL28, PTPN23,
MAP7D1, POLR2H, VPS26A, PURA, CKB, GSPT1, CDK1, DYNLL1, ZC3H4, SMARCE1, PHF3, GUCY2F, CSDE1, HSPA1B, CTNNA1, FCF1, RUVBL1, RPS3, EXOSC9, TRIP12, CSNK2A2, CALU, DHCR24, VDAC2, TMED2,
LGALS1, SLC25A6, VAPA, POLR3C, H2AC4, GNL2, UMPS, FERMT1, ACADM, PHGDH, CLIC1, ORC2, SNRNP40, HAX1, DDX46, ANLN, ANXA2, TAF12, RNF32-DT, ORC3, KTN1, YES1, NELFB, PRCC, PDLIM5,
IRS4, EIF3G, HNRNPUL2, ACAT1, ARID1A, DNMT1, SDCBP, HMGA1, TFB2M, RIOK1, TCERG1, RAD50, SLIRP, ECPAS, PARVA, MAP1S, PARP4, ARL2, KRT17, NSUN2, SCAF4, PSMG2, PSMD9, NUDT16L1, PRKAA2,
TK1, EEF1E1, SUB1, RPS20, UBASH3B, NKD2, RAB10, HSPA5, COPB1, PRDX3, SUGT1, STX4, MRPL16, LYAR, ERCC6L, CAPZA1, KIF4A, RPL10L, CCNT1, APRT, PSMG1, GTF2E2, BORCS7, CRYBG1, SUPT16H,
NEDD8, DHX36, RAP2B, PFKL, NOP58, RPL4, CUL1, CDC27, NAA38, TAGLN2, H2BC17, XRN2, BOLA2, PEG3, ACACA, SPTBN1, DNM2, PMVK, ERI1, HSPE1, RPS6, NUMA1, PRDX1, DIAPH1, CUL2,
TCP1, ATP5PO, MSH3, H2BC5, HBG1, ABT1, LAMB2, MCM7, CAT, POLD1, NUP210, ANAPC7, SYCP2, TNIK, DSC2, HAUS7, THEM6, PSIP1, SHOC2, SMARCA4, GATAD2A, ESRP2, MRPL41, PRPF39, NME2,
MATR3, MARS1, NAPA, TUBA3E, EWSR1, MEMO1, RBM34, SCAP, RPS6KA1, H2AC19, SEC31B, ALDOC, POLD3, GP1BB, EXOSC3, LARP1, PFN2, AIFM1, HSPA1L, IGF2BP1, RSU1, EIF3D, COPS6, WAPL, DHX38,
IGHG1, IPO4, ANAPC1, NDUFA2, TUT4, PFDN2, HIP1R, ACTA2, VCAM1, ELF1, GRB7, EIF4E, PLRG1, NME4, ACTG2, LTV1, FAR1, TSGA10, SCRIB, DDX4, H1-3, UTP23, BUB3, SEC24A, RPL7L1,
GULP1, NUDT21, PRKAR2B, SRSF10, PTPRA, RPL13A, VDAC1, LAS1L, IMP3, ZBTB7C, SNRPF, LARP1B, CBL, DTYMK, TDRD5, SHMT2, DHX30, TNPO1, NR2F6, UBE2I, DDX5, TRIP13, BROX, RPS6KB2, CAMK1D,
DHX37, CSTB, GSN, LRRC40, ESYT2, KDM1A, PKN2, ILF2, HNRNPA3, FAM120A, SRSF6, ALDH18A1, HADHA, TCF4, RPL24, NUAK1, IQCH, INTS8, GAK, HBE1, TJP2, LSM2, PSMB1, PDXK, CHLSN,
SUPT4H1, PHB1, TOMM34, PRKCB, CCDC88C, PPP3CB, SNRPD1, NHS, MRPS22, CPSF2, CPSF3, HSPB1, IST1, VPS28, TUBA1B, KCTD9, DIS3L2, PAK4, POF1B, TARS2, GDF15, AP2S1, PBRM1, TRRAP, UFL1,
QPCT, PCF11, MAT2A, EZH2, NOP14, SEC24C, PLK1, RPL35A, METTL13, LARS1, IPO5, MTDH, MRPS34, TRMT2A, CLPX, PSME3, FLOT1, STAG1, CYP4Z2P, DENND3, EIF4B, NUFIP2, SERPINA12, EIF4G3, TXN,
H2BC1, PSMC6, PRKDC, SPTAN1, MAP2K3, CDC20, RRP1, HSPA12A, ASCC2, CHCHD3, NOL7, EIF6, DDX39A, POLR2D, POLR3A, CFL1, PSMC3, ATP5ME, KPNA1, FNIP1, PSMD12, ENO2, ACTR1A, YEATS4, DIS3,
ALDOA, RBM26, EXOC7, HBG2, EIF3F, NSUN4, POLR2I, SPAG17, TRUB1, ASAP1, BCAP31, GVINP1, GPC4, TGM2, CYB5R4, YWHAB, PRH2, PDIA6, VPS33B, PCNT, ZYX, TTBK2, DUS3L, MAP2, RAVER1,
KIF11, MRM1, PPIA, TNIP1, RPSA, VTA1, SAFB2, SNUPN, PPIG, DAZAP1, BLM, PCNA, PTCD3, VCL, TRAF6, DDX21, PRPF3, STK10, NECAP2, NDUFS3, CNP, H2BC21, KRT5, IGF2BP3, CALR,
DHRS2, CCAR1, AKAP9, SMARCC2, TUBG1, THOC2, TUBGCP4, ACIN1, ATIC, PSMB2, ACOX1, GRB2, FLNB, MRPS17, EXOC1, HPSE, PRPH, EIF3L, BMI1, SF3A2, STAG2, TBK1, TFRC, BCLAF1, NARS1,
HSP90B1, CTNNB1, POLR1C, KRT10, SMC2, TUBGCP2, ZC3H11A, APEX1, KNL1, GLA, GTPBP1, PIK3R3, RPS14, PDCD6, LIMA1, SGPL1, CUL3, CCNB1, BRD8, RPL27, PARVB, VARS2, ADD1, NOP2, ZC2HC1A,
S1PR5, SERPINB12, DHX8, CTPS1, RPL21, ARRB1, SLC25A31, LACTB, LCP1, METTL17, FYB1, PPIH, EXOC4, BMP2K, PTRH2, GPI, PTCD1, ITPK1, S100A10, SYK, POLG2, TLN1, MCM2, MSH6, CBX3,
RAC1, ATP5PD, CHTOP, GABARAPL1, DAB2, APBB1IP, ELAVL1, CASP7, LANCL1, NSF, SRP19, SLC25A5, GPATCH4, HNF4A, ATP1A2, RPL18, TECR, MFAP2, HSP90AA1, ZFR, IFI16, FIP1L1, SSR4, MTHFD1, S100A16,
ASCC3, PRKCD, STBD1, COXFA4, NELFA, RPA1, CANX, PEG10, NUP107, ACTBL2, CAPRIN1, ACTR3, ATP5F1C, AP2M1, MIB2, LRRC47, KRT6A, NAP1L1, NHP2, EPS15L1, TBC1D15, BAZ1A, MYH10, NDUFV2, DOK1,
LENG9, PSMB7, RNH1, COLGALT1, COA6, H2AC6, DDOST, EXOSC2, SCAF8, LAD1, RPS6KA6, STAU1, AK2, RPS21, RXRB, DSC1, S100A8, RTCA, SNRNP200, KYAT3, HNRNPA1, EIF2B1, CSTA, PNPLA6, H2AC25,
SMC4, CLNS1A, ARHGDIA, FLII, NPLOC4, BCL2L2-PABPN1, HIC2, CUL4B, NUP205, PFN1, RPS4X, RPS8, USP39, DDX54, PUF60, XRCC6, CSK, KRT82, MOV10, DDX24, WDR62, EPPK1, ANXA7, IMMT, ARF6,
YTHDF1, WIZ, H2AC14, STAT1, DARS2, FUBP1, ANKFY1, STMN1, TSR2, TUBA1A, STOM, CRYZ, RPL17, BUD31, CHMP4B, NDUFA5, SLC1A3, IRF3, HNRNPM, H1-10, MED16, PNN, STAT3, NIP7, SHC1,
ZNF676, KIF5B, ADAR, RPS2, QARS, KRT9, PATZ1, PRPF40A, S100A11, PACS1, OXSR1, SIRT7, CKAP5, ACSM3, HARS2, TRMT61B, CWF19L2, TCEANC2, PSMC2, CDH1, PLCD3, YBX3, VPS52, IQSEC1, SHMT1,
INTS13, SHROOM3, PSMB3, KTI12, APOBEC3B, UPF1, PRP4K, EML4, SUMO1, SRP54, DLD, OAT, ESF1, DNM1L, H1-0, RPL19, SARS1, NAT10, PLOD3, KCNAB1, LAMA5, MARK3, PWP1, LRPPRC, EHD4,
PDHA1, RPS24, RPS17, SAP30BP, CDC73, DSG4, FLNC, MTFMT, HRNR, CPSF7, EIF2D, C1QBP, KRT85, MRPS15, METTL16, PRKG1, HIRA, SRP68, CCT6A, RAD18, TCF3, ATP6V1B2, NOC3L, TPM3, HP1BP3,
DDX19B, PPP1R10, SMURF2, CALCOCO2, RPS6KA4, EPDR1, SMARCA5, LIN7A, GART, TUBB6, NUCLEOLIN, HNRNPA1L2, DOCK1, FMR1, TP53BP1, CTNND1, RACK1, TSN, THRAP3, CELF1, SERPINB3, ATP6V1G2, H1-1, PBXIP1, NEDD4,
CPOX, EIF5A, UBE2N, DYNC1LI1, ATR, DDX27, PGK1, MYO1B, GTF3C5, STRBP, GRIN2D, MDM2, DBN1, BCAR3, PRKCI, STK4, RNMT, PRKAR2A, SEPTIN7, MAPKAPK2, RAMAC, STRAP, PPIL4, RPS26, CPSF1,
FAU, EEF1D, GOLGA7, LMNB1, GSTK1, KIF27, XRCC5, DDX47, ZCCHC3, CDK4, AP2B1, CSNK2A1, DAP3, NSMAF, KANK2, EXOSC7, RPL37A, TCOF1, CHD7, DEPDC7, CDKN2AIP, SYNCRIP, RASSF1, RPF2, PPFIA1,
PDLIM7, CALD1, PPP2R2B, EXOC3, ME2, ATP5MG, UBD, HNRNPD, EIF3I, CSNK2B, PDPK1, RNASEH1, TNRC6B, HSPG2, GNB2, VTN, EFTUD2, PUM3, RAB1A, KRT78, BEND5, SMARCB1, TGM3, FANCI, MRPL15,
KRT7, EPN1, PAK1, UBB, VPS13D, HNRNPUL1, DDX55, NME1, KANSL1, SUPT5H, EXOC2, PPT1, NELFCD, THOC6, ADD3, U2AF2, COPG2, EIF2B4, H2BC14, USF2, EPB41L1, SMARCC1, PABPN1, PAICS, KRT27,
PUM1, USP10, PSMA7, RBM10, KRT33A, GLYR1, VPS36, DCD, RPL30, OCIAD2, RBM28, XPO6, LCP2, ZNF207, GLUD1, TNFAIP2, CORO1C, MCCC2, FTO, SMU1, BCAS2, CUL9, H2AZ2, KPNA2, PPID,
MRPS18B, HEXIM2, TIAL1, GPRC5A, DBR1, MDH2, PIK3R4, TAF15, LGMN, F8, PRDX4, KRT6B, PIN1, RBM4B, RPS10, ASPH, ZW10, YWHAQ, SRSF4, MDN1, ATP5PB, H2BC12L, TKT, PNO1, RPL26L1,
ZC3HAV1, FUBP3, CSTF2, POLDIP3, NR2F2, NDC80, AZI2, CASP3, ARPC4, ACLY, RTRAF, DHX9, SCYL2, NMT1, TOE1, DNAJA2, PTBP2, LIMS1, AHCY, PRDX6, NBN, EXOSC5, TP63, MVP, TRIM28,
GRIN1, STXBP3, EXOSC10, RUVBL2, RBM14, ERLIN2, PRPF38B, EIF4EBP1, TTK, METTL1, CBR1, CLTCL1, HELLS, PSMD1, RDX, WDR18, COASY, TLN2, SFPQ, RAE1, DIDO1, POP5, HNRNPR, IGHM, AFDN,
RPS23, RRP1B, CLPB, PRKAA1, MAP2K2, WDFY3, NCOR1, PKN1, RBMXL2, TPR, MACROD1, CCT5, PPL, AQR, EPS8L2, GNA14, ATM, SRRM2, MYH9, GABARAPL2, RBM22, GMDS, YARS2, MORF4L2, CMYA5,
PTK2B, GNB1L, AARS1, PABPC4, FLG2, DDB1, MKI67, ECH1, TAF9, HSPA6, PIK3CB, RPP38, TPM2, HDLBP, LYPLA2, NAA15, CHD3, NUP88, POLR3F, H1-6, MBD3, GNL3, UBL4A, TRMT1L, YTHDF3,
LARP4B, RPS12, HNRNPA0, SDF4, ATG3, KIF2A, ESR1, MICU1, MELK, HNRNPAB, YWHAG, CDC5L, SEC31A, EEF1G, KARS1, DDX41, ZNF346, PI4KA, NTPCR, UBE2S, SYNE1, AHSA1, ANK2, MAP1B, DDX1,
PSMA1, PPIL1, ATP5F1A, PGAM5, CBR3, CTSG, SLC16A1, GMPPA, EEF2, NISCH, POFUT2, RPLP2, HSP90AB1, ARHGEF28, ZBTB4, RPS29, CYCS, SEC61A1, SLC3A2, PSMA2, KHDRBS3, TIA1, C19orf53, BMS1, RPP30,
ZNF512B, POGZ, CARM1, PCID2, AGO2, XRCC1, DOCK8, SEC61B, INTS3, ARG1, DHX16, WDR11, UPF2, WDR5, STAB1, PHF5A, CIZ1, ANXA11, AKAP8, SART3, RSL1D1, RPS11, WDR36, IK, WDR45B,
RPN2, H2BC15, GRWD1, RPL22, WDR33, CNN2, PCM1, SSUH2, MRPS12, RPLP1, PLEC, UBR4, MTHFD1L, POLR1G, SND1, NOP16, ENAH, LSM3, KRT80, GEMIN2, TRIM56, RPL38, FANCD2, SNRPA, RPS15A,
PIP4K2A, MTA2, ECT2, IPO9, LYPLA1, IPO7, GTF2I, EHHADH, ANXA4, KRT18, BUB1B, DGAT2L7P, BORCS5, HDAC2, GTPBP4, TUBB3, SPR, ATXN2L, EP400, ZC3H15, CHERP, DDX42, PRPS2, YWHAZ, PELP1,
HERC2, PCMT1, HBD, ARAP1, TUBB1, KRT15, RELA, EPRS1, GTF2E1, PYGM, SRM, TRA2B, TANK, ERAL1, EIF2B2, RPS7, PFKP, IQCB1, CLTB, PRDX2, NELFE, RIF1, PSMA4, RRBP1, AP2A2,
EHMT1, PIK3R2, MORF4L1, USO1, HUWE1, CFAP410, AFG2A, SERPINH1, NAP1L4, AKR7A2, MAX, MMP2, RBM42, TSR1, UBA52, HMGB3, SRI, MAP3K11, COA5, WBP2, PEF1, CTSA, UBE2M, SF3A3, JUP,
EIF3C, RAB5C, RPS4Y1, CHD8, TWF1, H2AJ, TPI1, CLASP1, MED12L, RANBP1, PPP1CB, THRA, POLR3D, GAB1, ESRRA, DECR2, RACGAP1, NIPSNAP2, CAMK2D, STAT5B, RPL11, GPKOW, YTHDC2, NXF1, DOCK5,
RRS1, SRP9, MRPS27, FARP1, QKI, TTN, EXOSC6, SLC25A3, POLE, NACA, FBL, RPL35, TMEM109, DCTN1, DDX3X, EIF2AK2, H1-2, HS2ST1, USP7, H2BC11, BRI3BP, PDS5A, S100A9, AZGP1, APOBEC3C,
NDUFS1, CLIC5, FBXO22, CSNK1A1, TUBB4B, TSG101, PARN, DDX18, DNM3, SMN2, RPS19BP1, AKR1C1, TTC9C, NACC1, AUH, SAR1B, TGM1, KRT77, EIF2S1, SF3B1, CDK9, PCBP3, PTBP1, FARSB, SNRPG,
GOLGB1, DYNC1H1, CKAP4, DDRGK1, DHX57, DMAP1, ETF1, VARS1, CNN3, SEC23B, PSMD4, GPC6, ARF1, CNOT12, NUDT1, NFKB1, RFX1, RBBP4, BCKDHA, TEFM, SLC2A1, PPP4R4, USP9X, KIF21A, MARK2,
NCAPD2, SARNP, ACP1, TMEM214, RCBTB1, RTCB, PKP1, MCM3, NUF2, LSM7, LARP4, DSG1, GM2A, APOE, SETX, RPL23, KRT8, H1-5, ATP1A1, MED1, MYCBP2, GTF3C2, MGMT, BPIFC, MAGEE2,
NFIC, DGCR8, EIF2B5, YARS1, RPS25, LETM2, CCT8, SNAPC4, THBS1, FYTTD1, ARF4, ACTC1, RCC1, INPPL1, BAG6, RANBP2, RPA3, SUPV3L1, LUC7L, VASP, THAP1, LSM14B, F7, PDCD5, DARS1,
HDAC1, MAP1A, H2AC12, CTSH, HNRNPCL1, KRT31, HSPA8, TRMT6, EIF3H, AGBL1, TRMT61A, DNAJC7, RFC5, RPL10, PTPN11, RPS4Y2, HNRNPLL, NSRP1, TOP2B, KRT24, EXOSC8, KRT6C, PRPF31, RECQL, SMARCA2,
MARK4, RFC3, MRPL19, MCM4, PCBP1, RASSF5, AGL, CCDC86, UACA, ADNP, BUD23, NEK1, ATP5F1B, HADHB, CHD1L, YY1, DNAJB11, UCK2, ARFGEF2, ESD, TBKBP1, HTATSF1, HSPD1, U2SURP, NIBAN2,
PLOD1, FASN, CD2AP, GNB4, NCBP1, MRPS6, RPL23A, CDK2AP1, DKC1, TP53, RAB7A, WBP4, CAVIN3, HNRNPC, CCT4, RBMX, ERLIN1, IQGAP2, GTPBP10, FEN1, MYO18A, HNRNPDL, G6PD, HSPA4L, SPATS2L,
COBLL1, GAPDH, TUBB2A, PRKCSH, CCT3, KMT2D, DDX19A, CNOT3, CACYBP, CAMK2G, ACTN1, CTCF, BZW2, NIPSNAP1, PAIP2, DNAJB1, MIDEAS, ATG4B, NR2C2, SNU13, MAP4K4, NOC2L, MCM6, EEF1A1, RANBP6,
MACF1, TENM3, CWF19L1, LDLRAP1, SNRPB, RBBP6, EPS15, EIF4G1, MRPL13, PPP1CA, PFKM, KLF16, C8orf33, EPB41L3, PICALM, SERPINB2, CLINT1, VIM, TAOK1, RBM3, H1-4, ACTB, PSMB4, EHD1, SNRPC,
ASAH1, PA2G4, SFN, ITGB1, LSM1, MRPS7, DDX28, CLTC, PDCD6IP, GSK3B, IGKV1-5, POLRMT, UTP18, XPA, GAB2, TMED9, RPUSD2, SRRM1, CEP55, LLGL1, MAPRE1, RAN, GCDH, EIF2S3, MRPS18C,
SRSF1, SACS, RAB35, PPM1D, PALM2AKAP2, ERH, TARDBP, TFAM, GSTP1, TOP3A, VPS51, H2BC12, NACA4P, TFG, VSIG8, PGAM1, CLIC2, VAT1, A1CF, PNP, PSMA5, EIF2B3, RPLP0, ITSN2, HBA2,
GPS2, SUMO2, UBE2L3, RPS16, ARGLU1, RAB3GAP2, KRT2, SPEN, LUC7L3, SUZ12, MPP1, XAB2, FKBP4, AHNAK, ILF3, RBM12B, NOP56, CPAP, FXR1, CAPN1, SERBP1, PARP1, STK24, MAPK1, ANKRD17,
ITGA5, DDX23, BRD4, GTF3C1, ASF1A, DPY30, SERPINB13, FAF1, AKAP11, H4C6, SIN3A, RBM17, HAT1, SUMO3, GALE, LASP1, CMSS1, HSP90AB2P, MAPK13, KRT36, PIM1, RBM27, RAB11FIP5, YLPM1, A2M,
DDX6, BTK, WDR77, RAB11B, DYNC1LI2, GYG1, USP24, TOP1, RBM15B, TRIM29, RAB39A, FOXK1, CTSD, PYCR1, BRD2, MAGEB2, CUL5, MTPN, RAB15, MRPL40, KRT1, RPS5, EIF3K, ARCN1, ILK,
GANAB, GNB3, LSM12, GEMIN4, CYP2C8, POLD2, CSTF3, HLA-B, BZW1, H2AC7, TUBA3C, MACROH2A1, TUBB, BRIX1, SF1, NCAPH, POLG, DYNC1I2, AMPD1, CCT7, RXRA, RO60, CAD, EMD, LUZP2,
PRKAG2, HNRNPH3, DPF2, SLK, RNF2, NCKIPSD, KLHL12, CNBP, PATL1, FOXK2, SLC25A1, ATAD3A, SEH1L, COPE, SEPTIN9, ADCY5, ACTL6A, PIP, SNX2, TOP2A, ZNF638, EPB41L5, ALDH1B1, DYNLL2, HSDL2,
CAPZB, PRKRA, EIF4A2, DDX39B, MLH1, CENPE, MYBBP1A, LIG3, GLO1, KCTD12, WDR6, MAZ, DNAH1, WDR48, SIPA1, DNAJC13, SRP72, PTGES3, AZU1, EIF5A2, RPTN, SF3B5, MGME1, CUL4A, FDFT1,
ANKHD1, HEXIM1, EIF3E, MLKL, RPS13, VPS53, PRKAB1, SNAP23, MAGED2, RPL10A, MYO15B, RFX5, RAB33B, FN1, ALKBH5, KRT3, HSD17B10, PIGK, NCCRP1, RING1, PDAP1, FYCO1, XPO1, NCAPG, BABAM2,
ANXA1, MACC1, RCN1, PSTPIP2, RPL37, DSP, NARS2, COPS5, UHRF1, ZNF787, RPL36AL, LLGL2, KAT5, DIMT1

Link: http://www.ncbi.nlm.nih.gov/gene/2521
